# NDE1

Organism: Homo sapiens
Source: miEAA, miRTarBase mature

microRNAs (19):
- hsa-miR-124-3p
- hsa-miR-877-5p
- hsa-miR-92b-5p
- hsa-miR-181b-5p
- hsa-miR-30a-5p
- hsa-miR-652-3p
- hsa-miR-378a-3p
- hsa-miR-25-3p
- hsa-miR-151a-3p
- hsa-miR-744-5p
- hsa-miR-192-5p
- hsa-miR-423-5p
- hsa-miR-100-5p
- hsa-miR-215-5p
- hsa-miR-99a-5p
- hsa-miR-296-3p
- hsa-miR-3196
- hsa-miR-769-5p
- hsa-miR-423-3p
